PMC4165364-13059 2014 406 MOESM5 ESM.xls-Supp Dataset 8-SUPPLEMENTARY DATASET 8 HSPC AML Expr Both Up 410
Homo sapiens, Enrichr library Rummagene signatures

Study: PMC4165364
Set type: gene sets mined from supplementary tables of open-access papers
Resource: https://rummagene.com/

Labelled up (404):
CAPG, TICRR, IFRD1, CMYA5, ARHGEF40, LRP1, TMSB4X, SASH1, EEF1A2, SLAIN1, IFNGR2, GPR84, GRN, KLF13, EEF1A1, NHERF2, JUNB, TMEM65, ARHGEF16, USP41P, AKR7A2, CKAP4, WDFY1, RXFP1, BNIP3,
FAM20C, LAT, BLM, DSC2, SDCBP, TYMP, CYBRD1, ACP3, MRAS, MAD1L1, NUCKS1, PBK, TGFBR1, PUS7, TLR2, TYSND1, TPCN1, SAMHD1, PTPRU, ASPNAT, ARFGEF3, DLX4, BTBD2, HINT3, HDAC9,
GDF1, ARHGAP44, HAL, ADAR, CPM, CTNNAL1, G0S2, IL7R, BRIP1, PYCR3, WDR91, CAMSAP1, ALOX5AP, PA2G4, CCDC127, NPAS1, ASPM, ADGRA2, KIF15, ADNP2, CHI3L1, WDR36, DDIAS, NIPSNAP1, GNG4,
FOXP4, STARD4, VCAN, PLOD1, TESC, MS4A6E, MST1L, ANLN, APCDD1, SLC39A14, NETO2, RFWD3, UTP23, CKB, EOMES, MMP2, CD86, HK2, MTCL2, GJC1, TEAD4, PPFIA4, STING1, GAMT, FZD1,
POLD4, MCEMP1, MKX, USP18, ACVRL1, IQSEC2, ABRACL, BRI3, RNASET2, NQO1, SNX10, ADAMTS5, UGT8, ADAMTSL4, LAP3, COL23A1, IFNGR1, CD70, MAD2L1, WBP1L, PPFIBP2, NCAPD3, EVI2A, NIPBL, CA2,
CNR1, RRP7BP, NEFH, RNH1, IRS2, SPATA6, TCTN1, MAP2K1, IARS2, KCTD12, SORD, PLK1, CAPN2, SLC6A8, CDC50A, RRP7A, RHBDF1, NACC2, RASGRP2, CSTA, ALDH1L2, CDC42EP4, ITGA7, GABARAP, NXN,
USP13, TACC3, TOR4A, PERP, WDR27, KCNK13, SPTLC2, MNDA, TRMT1L, DUSP4, LIN54, TRAM1, PLPPR3, AP1S2, SDC2, RHPN2P1, UNC5B, GAL, NAV3, SEMA3A, CELSR1, ID1, RET, EPHB4, KATNAL2,
NUSAP1, ADSS1, TFEB, IL17RA, TNPO1, RNASE1, SLC39A13, HOXA13, PLAG1, OSTM1, SYS1, GINS1, RIF1, NCAPG2, P4HA1, NOM1, PCYOX1, IFI27L1, DMXL2, PYHIN1, DLX3, SGSH, EEF1A1P5, POLR3G, WNT3,
ALYREF, ORC6, FEZ1, SLC66A1, HELZ2, JAG1, PDK1, BARX1, CTSB, TMEM167A, MELK, BMP8A, EPB41L2, CDC20, NDUFA8, ZBTB2, SPOCK1, CAMK1D, NCS1, TANGO6, OSR2, SAE1, PRR11, SCPEP1, PGBD5,
TRIM21, SATB2, S100A11, RHPN2, TNFRSF10A, OSTF1, FN1, IRS1, SHISA5, LMNA, RRM2B, CMTM6, MOCOS, CDC42EP1, LRG1, CST3, OPLAH, CCNA2, ARHGAP18, DDX21, APLN, APAF1, SPIRE1, PPM1E, IFI27,
ARPC5, QSOX1, AKR7L, LPXN, CCDC106, IFI35, KIF14, RFC3, MYBL2, CDKN2C, FOXM1, GAA, GTF2H3, TNFAIP8, ID3, HPSE, EIF4A3, CIP2A, OSMR, POP7, GTF2IRD1, TFDP3, ARL8A, PLD6, SLC8A1,
MS4A6A, STK38L, PLA2G4A, ATAD2, NEXN, TNFRSF1B, RGS16, POP1, TIMP3, NCAM2, EPAS1, DYNC2H1, IFI27L2, TGFA, CHMP5, VASP, MST1, THRAP3, MGMT, FCGR2C, BUB1B, SLC7A2, RRM1, ALPK3, P2RY2,
ASS1, FCGR2A, RECQL4, SLC16A1, TFDP1, ARHGAP11A, MOSPD3, DECR1, NEIL3, GNG11, KCNE3, EXOC3, NFKBIE, CNOT12, FANCD2, AGPAT3, TRIP13, KPNA2, KIF1C, NCAPG, SACK1H, ZBTB7B, TNFSF10, HERPUD1, SRPK1,
COL15A1, BST2, ZNF629, RPS27L, CD36, ZNF282, POLR3GL, CDKN1A, SLC37A2, CDKN2A, VLDLR, HSD17B11, CNDP2, VAV2, HLX, TNFRSF10D, VKORC1L1, FANCI, CPLX1, H2AZ1, SLC25A24, TNFRSF10C, RRM2, PARP10, PSAT1,
SH3PXD2B, JMJD4, IPO11, HSD11B1, IRF5, ATF5, SGCB, HEXB, KIF11, CYBB, STAT1, NDRG1, RAB6B, SATB1, SLIRP, HTATIP2, FCGR2B, METTL8, PFKFB4, ISL2, ANAPC1, CGNL1, CCR2, BMP8B, SNAI3,
SLC35A1, LY6E, THBD, CPNE8, CDC25A, RAB27A, PDYN, POPDC1, CYTH4, PDLIM4, CCNF, TRAP1, ZBTB47, UNCX, CCND1, ZNF438, PHF10, MTMR11, ZNF503, TREM2, AKR7A3, LGALS1, IPCEF1, TMEM47, DOCK6,
KLHL18, TNFRSF10B, SERPINB8, DENND1A
